microRNA set: Trank1
Species: Mus musculus
Database: miEAA, miRTarBase mature

microRNAs (2):
mmu-miR-541-5p mmu-miR-149-5p
